Organism: Homo sapiens
Source: Gene Ontology annotations
Aspect: biological process
Evidence codes: IEA electronic annotation; ISS sequence or structural similarity

Genes annotated directly (2):
- UMOD (uromodulin): involved in, IEA
- POU3F3 (POU class 3 homeobox 3): involved in, ISS; IEA

GO term: metanephric thick ascending limb development
The process whose specific outcome is the progression of the metanephric thick ascending limb over time, from its formation to the mature structure. The metanephric thick ascending limb is the last part of the metanephric loop of Henle. Its thick, mitochondria-rich epithelium characterizes the outer medulla, and is responsible for very avid active salt transport. At the macula densa, the thick ascending limb connects to the distal convoluted tubule.
Identifier: GO:0072233
Synonyms: metanephric TAL development
Parent terms: is a thick ascending limb development; is a metanephric nephron tubule development; part of metanephric distal tubule development
